Compound: PD080933
Species: Homo sapiens
Database: Probes & Drugs

Targets (4):
- CASP1 (caspase 1): biochemical pActivity 5.52
- CASP3 (caspase 3): inhibitor; covalent; biochemical pActivity 7.75
- CASP7 (caspase 7): biochemical pActivity 6.54
- CASP8 (caspase 8): biochemical pActivity 5.68
